# RP11-539L10.3

Organism: Homo sapiens
Source: miEAA, NPInter precursor

microRNAs (2):
- hsa-mir-148a
- hsa-mir-148b
